# detoxification of arsenic-containing substance

Organism: Drosophila melanogaster
Source: Gene Ontology annotations
Aspect: biological process
Evidence codes: IMP mutant phenotype

Any process that reduces or removes the toxicity of compounds containing arsenic, including arsenates, arsenites, and arsenides. These include transport of such compounds away from sensitive areas and to compartments or complexes whose purpose is sequestration of arsenic or arsenic-containing compounds.

Genes annotated directly (3):
- Gclm (Glutamate-cysteine ligase modifier subunit): involved in, IMP PMID:18779381
- Gss1 (Glutathione synthetase 1): involved in, IMP PMID:18779381
- Gss2 (Glutathione synthetase 2): involved in, IMP PMID:18779381

Identifier: GO:0071722
Synonyms: detoxification of arsenic
Parent terms: is a detoxification; part of response to arsenic-containing substance
